Organism: Homo sapiens
Source: miEAA, miRWalk GO mature

microRNAs (19):
hsa-miR-339-5p hsa-miR-106a-5p hsa-miR-760 hsa-miR-222-3p hsa-miR-192-5p hsa-miR-24-3p hsa-miR-423-3p hsa-miR-30c-5p hsa-miR-92a-3p hsa-miR-1229-3p hsa-miR-215-5p hsa-miR-93-3p hsa-miR-23b-3p hsa-miR-124-3p hsa-miR-125b-5p hsa-miR-324-3p hsa-miR-26b-5p hsa-miR-17-5p hsa-miR-155-5p

microRNA set: GO0006105 succinate metabolic process
